nucleoside:sodium symporter activity
Mus musculus, Gene Ontology annotations

Enables the transfer of a solute or solutes from one side of a membrane to the other according to the reaction: nucleoside(out) + Na+(out) = nucleoside(in) + Na+(in).

Identifier: GO:0005415
Parent terms: is a nucleoside transmembrane transporter activity; is a solute:sodium symporter activity
Child terms with annotated genes: pyrimidine- and adenosine-specific:sodium symporter activity (5)
Aspect: molecular function
Evidence codes: IBA biological aspect of ancestor; ISO sequence orthology

Genes annotated directly (2):
- Slc28a2b (solute carrier family 28 member 2b): enables, IBA; ISO
- Slc28a2 (solute carrier family 28 (sodium-coupled nucleoside transporter), member 2): enables, IBA; ISO

Further genes annotated to more specific terms (3):
Slc28a1 Slc28a3 Slc29a1
